Organism: Homo sapiens
Source: Harmonizome dataset PFOCR Pathway Figure Associations 2024
Set type: pathway
Association: protein-pathway associations extracted from figures in published literature
Measurement: association by literature curation

Genes (9):
ATF4 BAX CASP3 CASP8 CASP9 EGFR FADD FAS TRPV1

Gene list: PMC11120667__F11
Proposed model of the mechanisms of action of male M (Pathway Figure Optical Character Recognition, )
Study: PMC11120667
Link: https://pfocr.wikipathways.org/figures/PMC11120667__F11.html
